Organism: Danio rerio
Source: Gene Ontology annotations
Aspect: biological process
Evidence codes: IGI genetic interaction

Genes annotated directly (1):
- ttn.1 (titin, tandem duplicate 1): acts upstream of or within, IGI with ttn.2 PMID:27836965

Further genes annotated to more specific terms (3):
mef2ca, smyd1a, tcap

GO term: striated muscle myosin thick filament assembly
The aggregation, arrangement and bonding together of proteins to form the myosin-based thick filaments of myofibrils in striated muscle.
Identifier: GO:0071688
Parent terms: is a cellular component assembly involved in morphogenesis; is a myosin filament assembly; part of myofibril assembly
Child terms with annotated genes: skeletal muscle myosin thick filament assembly (3)
